HTLV-1-associated myelopathy/tropical spastic paraparesis
Rattus norvegicus, Alliance of Genome Resources disease annotations

A viral infectious disease that results in inflammation located in spinal cord, has material basis in human T-cell leukemia virus type 1 (Deltaretrovirus priTlym1), which is transmitted by sexual contact, and transmitted by breast feeding. The infection has symptom spastic weakness of both legs, has symptom muscle stiffness, has symptom sensory disturbance, and has symptom spasms.

Identifier: DOID:321
Synonyms: familial spastic paraparesis, HTLV-1-associated; HAM; HAM/TSP; HTLV-1-associated myelopathy; HTLV-1-associated myelopathy/tropical spastic paraparesis; HTLV-associated myelopathy
Parent terms: is a myelitis; is a Spastic Paraparesis; is a HTLV-I Infections
Evidence codes: IEA electronic annotation

Associated genes (14):
- Foxp3 (forkhead box P3): marker via orthology, IEA based on FOXP3 (Hsa)
- C3 (complement C3): marker via orthology, IEA based on C3 (Hsa)
- Tnfrsf18 (TNF receptor superfamily member 18): marker via orthology, IEA based on TNFRSF18 (Hsa)
- Nfkb1 (nuclear factor kappa B subunit 1): implicated via orthology, IEA based on NFKB1 (Hsa)
- Mmp2 (matrix metallopeptidase 2): marker via orthology, IEA based on MMP2 (Hsa)
- Hnrnpa1 (heterogeneous nuclear ribonucleoprotein A1): implicated via orthology, IEA based on HNRNPA1 (Hsa)
- Il27 (interleukin 27): marker via orthology, IEA based on IL27 (Hsa)
- Ctla4 (cytotoxic T-lymphocyte-associated protein 4): marker via orthology, IEA based on CTLA4 (Hsa)
- RT1-Bb (RT1 class II, locus Bb): implicated via orthology, IEA based on HLA-DQB1 (Hsa)
- Klrk1 (killer cell lectin like receptor K1): implicated via orthology, IEA based on KLRK1 (Hsa)
- Zeb1 (zinc finger E-box binding homeobox 1): implicated via orthology, IEA based on Zeb1 (Mmu)
- Ifnl1 (interferon, lambda 1): marker via orthology, IEA based on IFNL1 (Hsa)
- Il21 (interleukin 21): marker via orthology, IEA based on IL21 (Hsa)
- RT1-B (RT1 class II, locus B): implicated via orthology, IEA based on HLA-DQB1 (Hsa)
